GO term: L-methylmalonyl-CoA metabolic process
Species: Rattus norvegicus
Database: Gene Ontology annotations
Description: The chemical reactions and pathways involving L-methylmalonyl-CoA, the L-enantiomer of 2-carboxypropanoyl-CoA. S-methylmalonyl-CoA is an intermediate in the beta oxidation of odd-numbered fatty acids in animals.
Identifier: GO:0046491
Synonyms: L-methylmalonyl-CoA metabolism
Parent terms: is a acyl-CoA metabolic process
Aspect: biological process
Evidence codes: ISO sequence orthology

Genes annotated directly (1):
- Mcee (methylmalonyl CoA epimerase): involved in, ISO
